neuron cellular homeostasis
Homo sapiens, Harmonizome dataset GO Biological Process Annotations 2015

The cellular homeostatic process that preserves a neuron in a stable, differentiated functional and structural state. (Gene Ontology, GO_0070050)

Link: http://amigo.geneontology.org/amigo/term/GO:0070050
Set type: biological process

Genes (7):
PRKN, CHMP2B, FGGY, TYRO3, HAAO, CHRNA1, NELL2
